Glucuronosyltransferases (GLCAT)
Drosophila melanogaster, FlyBase gene groups

Identifier: FBgg0001295
Parent terms: subgroup of Hexosyltransferases (HEXT)

Members (11):
- ttv (tout-velu)
- Chpf (Chondroitin polymerizing factor)
- GlcAT-S (Glucuronyltransferase S)
- CG9171 (uncharacterized protein)
- CG11149 (uncharacterized protein)
- CG15483 (uncharacterized protein)
- GlcAT-P (Glucuronyltransferase P)
- CG3253 (uncharacterized protein)
- GlcAT-I (Glucuronyltransferase I)
- sotv (sister of tout-velu)
- Chsy (Chondroitin sulfate synthase)
